GO term: collagen type VI trimer
Species: Mus musculus
Database: Gene Ontology annotations
Description: A collagen heterotrimer containing type VI alpha chains in alpha1(VI)alpha2(VI)alpha3(VI) trimers; type VI collagen triple helices associate to form beaded fibrils.
Identifier: GO:0005589
Parent terms: is a von-Willerbrand-factor-A-domain-rich collagen trimer; is a extracellular protein-containing complex; part of collagen beaded filament
Aspect: cellular component
Evidence codes: IEA electronic annotation; ISO sequence orthology; TAS traceable author statement

Genes annotated directly (6):
- Col6a2 (collagen, type VI, alpha 2): part of, TAS PMID:23869615; IEA
- Col6a1 (collagen, type VI, alpha 1): part of, TAS PMID:23869615; IEA
- Dcn (decorin): part of, ISO
- Col6a4 (collagen, type VI, alpha 4): part of, TAS PMID:23869615; IEA
- Col6a5 (collagen, type VI, alpha 5): part of, TAS PMID:23869615; IEA
- Col6a6 (collagen, type VI, alpha 6): part of, TAS PMID:23869615; IEA
